Organism: Homo sapiens
Source: Harmonizome dataset GO Biological Process Annotations 2015
Set type: biological process

Genes (1054):
A3GALT2, A4GALT, AACS, AASDH, ABCA1, ABCA2, ABCA4, ABCB11, ABCB4, ABCC1, ABCC3, ABCD1, ABCD2, ABCD3, ABCG1, ABHD12, ABHD3, ABHD4, ABHD5, ABHD6, ACAA1, ACAA2, ACACA, ACACB, ACAD11,
ACAD8, ACADL, ACADM, ACADS, ACADSB, ACADVL, ACAT1, ACAT2, ACBD3, ACER1, ACER2, ACER3, ACHE, ACLY, ACOD1, ACOT1, ACOT11, ACOT12, ACOT2, ACOT4, ACOT7, ACOT8, ACOX1, ACOX2, ACOX3,
ACOXL, ACP6, ACSBG1, ACSBG2, ACSF2, ACSF3, ACSL1, ACSL3, ACSL4, ACSL5, ACSL6, ACSM1, ACSM2A, ACSM2B, ACSM3, ACSM4, ACSM5, ACSM6, ACSS1, ACSS2, ADH4, ADH5, ADH7, ADIPOQ, ADIPOR1,
ADIPOR2, ADM, ADORA1, AFP, AGK, AGMO, AGPAT1, AGPAT2, AGPAT3, AGPAT4, AGPAT5, AGPS, AGRN, AGT, AJUBA, AKR1B1, AKR1B10, AKR1C1, AKR1C2, AKR1C3, AKR1C4, AKR1D1, ALAS1, ALB, ALDH1A1,
ALDH1A2, ALDH1A3, ALDH3A2, ALDH3B1, ALDH3B2, ALDH5A1, ALDH8A1, ALG1, ALG13, ALG6, ALG8, ALKBH7, ALOX12, ALOX12B, ALOX15, ALOX15B, ALOX5, ALOX5AP, ALOXE3, AMACR, ANG, ANGPTL3, ANGPTL4, ANGPTL8, ANKRD1,
AOAH, AOPEP, APLP2, APOA1, APOA2, APOA5, APOB, APOBEC1, APOBR, APOC1, APOC2, APOC3, APOC4, APOD, APOE, APOF, APOH, APOL1, APOL2, APOL4, APOL5, APP, ARF1, ARF3, ARSA,
ARSB, ARSD, ARSF, ARSG, ARSH, ARSI, ARSJ, ARSK, ARSL, ARV1, ASAH1, ASAH2, ASPG, ATM, ATP5F1A, ATP5F1B, ATP8B1, AWAT1, AWAT2, B3GNT5, B4GALNT1, B4GALNT2, B4GALT4, BAAT, BAX,
BCO1, BCO2, BDH1, BDH2, BPNT1, BPNT2, BRCA1, BSCL2, BTN2A1, C3, CACNA1H, CARM1, CAT, CAV1, CAV3, CBR1, CBR4, CCN2, CD36, CD74, CD81, CDIPT, CDS1, CDS2, CEBPA,
CELA3A, CELA3B, CEPT1, CERK, CERS1, CERS2, CERS3, CERS4, CERS5, CERS6, CERT1, CETP, CFTR, CH25H, CHAT, CHD9, CHKA, CHKB, CHPT1, CIDEA, CLN3, CLN6, CLN8, CLPS, CLPSL1,
CLPSL2, CLU, CNBP, CNEP1R1, COMT, COQ2, CPNE1, CPNE3, CPNE6, CPNE7, CPS1, CPT1A, CPT1B, CPT1C, CPT2, CRABP2, CRAT, CREBBP, CREM, CRH, CRLS1, CROT, CRPPA, CRYL1, CSF1R,
CSNK1G2, CTSA, CUBN, CWH43, CYB5R1, CYB5R2, CYB5R3, CYP11A1, CYP11B1, CYP11B2, CYP17A1, CYP19A1, CYP1A1, CYP1A2, CYP1B1, CYP21A2, CYP24A1, CYP26A1, CYP26B1, CYP26C1, CYP27A1, CYP27B1, CYP2A13, CYP2A6, CYP2A7,
CYP2B6, CYP2C18, CYP2C19, CYP2C8, CYP2C9, CYP2D6, CYP2E1, CYP2F1, CYP2J2, CYP2R1, CYP2S1, CYP2U1, CYP39A1, CYP3A4, CYP3A5, CYP46A1, CYP4A11, CYP4F12, CYP4F2, CYP4F3, CYP4F8, CYP4V2, CYP51A1, CYP7A1, CYP7B1,
CYP8B1, DAGLA, DAGLB, DBI, DDHD1, DDHD2, DECR1, DECR2, DEGS1, DEGS2, DGAT1, DGAT2, DGAT2L6, DGKD, DGKE, DGKK, DHCR24, DHCR7, DHDDS, DHRS2, DHRS3, DHRS4, DHRS9, DOLK, DOLPP1,
DPAGT1, DPEP1, DPM1, DPM2, DPM3, DRD2, EBP, EBPL, ECH1, ECHDC2, ECHS1, ECI1, EDN1, EDN2, EGFR, EHHADH, ELOVL1, ELOVL2, ELOVL3, ELOVL4, ELOVL5, ELOVL6, ELOVL7, ENPP2, ENPP6,
ENPP7, EPHX2, ERG28, ESR1, ETFDH, ETNK1, ETNK2, FA2H, FAAH, FABP1, FABP3, FABP4, FABP5, FABP6, FADS1, FADS2, FADS3, FADS6, FAR1, FAR2, FASN, FAXDC2, FCER1A, FDFT1, FDPS,
FDX1, FDX2, FDXR, FECH, FGF2, FGF23, FGL1, FHL2, FIG4, FITM1, FITM2, FSHB, G0S2, G6PC1, G6PD, GAL3ST1, GALC, GATA6, GBA1, GBA2, GBA3, GBGT1, GC, GCDH, GDE1,
GDPD1, GDPD2, GDPD3, GDPD4, GDPD5, GGPS1, GGT1, GGT5, GGT6, GGT7, GGTLC1, GGTLC2, GHR, GK, GLA, GLB1, GLIPR1, GM2A, GNPAT, GOLT1A, GOLT1B, GPAM, GPAT2, GPAT3, GPAT4,
GPC1, GPC2, GPC3, GPC4, GPC5, GPC6, GPCPD1, GPD1, GPD1L, GPD2, GPLD1, GPX1, GPX4, GPX5, GRHL1, HACD1, HACD2, HACD3, HACD4, HACL1, HADH, HADHA, HADHB, HAO1, HAO2,
HDAC3, HDLBP, HELZ2, HEXA, HEXB, HINT2, HMGCL, HMGCR, HMGCS1, HMGCS2, HNF4A, HPGD, HPGDS, HSD11B1, HSD11B2, HSD17B1, HSD17B10, HSD17B11, HSD17B12, HSD17B14, HSD17B2, HSD17B3, HSD17B4, HSD17B6, HSD17B7,
HSD17B8, HSD3B1, HSD3B2, HSD3B7, HSPG2, HTRA2, IAH1, IDH1, IDI1, IDI2, IL1RN, IL4, IMPA1, IMPA2, INPP1, INPP4A, INPP4B, INPP5A, INPP5B, INPP5D, INPP5E, INPP5F, INPP5J, INPP5K, INPPL1,
INSIG1, INSIG2, IP6K1, IP6K2, IP6K3, IRS1, ISYNA1, ITGB8, KDSR, KIT, LARGE1, LBR, LCAT, LCLAT1, LCN12, LCN15, LDLR, LDLRAP1, LEP, LEPR, LGALS13, LGMN, LHB, LIAS, LIPA,
LIPC, LIPE, LIPF, LIPG, LIPH, LIPI, LIPJ, LIPK, LIPM, LIPN, LIPT1, LIPT2, LPCAT1, LPCAT2, LPCAT3, LPCAT4, LPGAT1, LPIN1, LPIN2, LPIN3, LPL, LRAT, LRCOL1, LRP1, LRP2,
LRP5, LRP8, LSS, LTA4H, LTC4S, LYPLA1, LYPLA2, LYST, MAPK14, MAPKAPK2, MBOAT1, MBOAT2, MBOAT7, MBTPS1, MBTPS2, MCAT, MCEE, ME1, MECP2, MECR, MED1, MGLL, MGST2, MGST3, MID1IP1,
MIF, MLYCD, MMAA, MMUT, MOGAT1, MOGAT2, MOGAT3, MORC2, MPPE1, MSMO1, MT3, MTM1, MTMR1, MTMR14, MTMR2, MTMR3, MTMR4, MTMR6, MTMR7, MTTP, MVD, MVK, MYO5A, NAA40, NAAA,
NAGA, NANS, NAPEPLD, NCEH1, NCF1, NCOA1, NCOA2, NCOA6, NCOR1, NCOR2, NDUFAB1, NDUFS6, NEU1, NEU2, NEU3, NEU4, NFYA, NFYB, NFYC, NKX2-1, NKX2-3, NPAS2, NPC1, NPC1L1, NPC2,
NR0B1, NR0B2, NR1H2, NR1H4, NR1I2, NR2F2, NR3C1, NR5A2, NRF1, NSDHL, NSMAF, OC90, OCRL, OLAH, OMA1, OPN1SW, ORMDL1, ORMDL2, ORMDL3, OSBPL1A, OSBPL5, OXCT1, OXSM, P2RX1, P2RX7,
PAFAH1B1, PAFAH1B2, PAFAH1B3, PAFAH2, PBX1, PC, PCCA, PCCB, PCSK9, PCTP, PCYT1A, PCYT1B, PCYT2, PDE3A, PDGFRA, PDGFRB, PDPN, PDSS1, PDSS2, PECR, PEMT, PER2, PEX11A, PEX13, PEX2,
PEX7, PGAP2, PGAP3, PGS1, PHOSPHO1, PHYH, PI4K2A, PI4K2B, PI4KA, PI4KB, PIGA, PIGB, PIGC, PIGF, PIGG, PIGH, PIGL, PIGM, PIGN, PIGO, PIGP, PIGQ, PIGU, PIGV, PIGW,
PIGX, PIGY, PIGZ, PIK3C2A, PIK3C2B, PIK3C2G, PIK3C3, PIK3CA, PIK3CB, PIK3CD, PIK3CG, PIK3R1, PIK3R2, PIK3R3, PIK3R4, PIK3R5, PIK3R6, PIKFYVE, PIP4K2A, PIP4K2B, PIP4K2C, PIP5K1A, PIP5K1B, PIP5K1C, PIP5KL1,
PISD, PITPNA, PITPNB, PITPNM1, PITPNM3, PLA1A, PLA2G10, PLA2G12A, PLA2G12B, PLA2G15, PLA2G1B, PLA2G2A, PLA2G2D, PLA2G2E, PLA2G2F, PLA2G3, PLA2G4A, PLA2G4C, PLA2G4D, PLA2G4E, PLA2G4F, PLA2G5, PLA2G6, PLA2G7, PLAA,
PLAAT2, PLAAT3, PLAAT4, PLAGL2, PLB1, PLBD1, PLBD2, PLCB1, PLCB2, PLCB3, PLCB4, PLCD1, PLCD3, PLCD4, PLCE1, PLCG1, PLCG2, PLCH1, PLCH2, PLCL1, PLCL2, PLCXD1, PLCXD2, PLCXD3, PLCZ1,
PLD1, PLD2, PLD3, PLD4, PLD6, PLEK, PLEKHA1, PLIN1, PLIN2, PLP1, PLPP1, PLPP2, PLPP3, PLPP4, PLPP5, PLPPR4, PLSCR1, PLTP, PMVK, PNLIP, PNLIPRP1, PNLIPRP2, PNLIPRP3, PNPLA1, PNPLA2,
PNPLA3, PNPLA4, PNPLA5, PNPLA6, PNPLA7, PNPLA8, PON1, POR, PPARA, PPARD, PPARG, PPARGC1A, PPARGC1B, PPM1L, PPP1CA, PPP1CB, PPP1CC, PPP2CA, PPP2R1A, PPT1, PRDX6, PRG3, PRKAA1, PRKAA2, PRKAB1,
PRKAB2, PRKACA, PRKACB, PRKACG, PRKAG1, PRKAG2, PRKAG3, PRKAR2B, PRKD1, PRLH, PRLR, PROCA1, PRPF19, PRXL2B, PSAP, PSAPL1, PTDSS1, PTDSS2, PTEN, PTGDS, PTGES, PTGES2, PTGES3, PTGIS, PTGR1,
PTGR2, PTGS1, PTGS2, PTPMT1, PTPN11, PYURF, QKI, RARRES2, RBP1, RBP2, RBP3, RBP4, RDH10, RDH11, RDH12, RDH16, RDH5, RDH8, RETSAT, RGL1, RHO, RLBP1, RNPEP, RNPEPL1, RPE65,
RXRA, SACM1L, SAMD8, SC5D, SCAP, SCARB1, SCARF1, SCD, SCD5, SCP2, SCPEP1, SDC1, SDC2, SDC3, SDC4, SDR16C5, SDR42E1, SELENOI, SERAC1, SERINC1, SERINC2, SERINC3, SERINC4, SERINC5, SERPINA6,
SESN2, SFTPB, SGMS1, SGMS2, SGPL1, SGPP1, SGPP2, SH3YL1, SHH, SIN3A, SIN3B, SIRT1, SIRT2, SLC10A1, SLC10A2, SLC16A1, SLC16A11, SLC22A4, SLC25A1, SLC25A17, SLC25A20, SLC27A1, SLC27A2, SLC27A3, SLC27A4,
SLC27A5, SLC27A6, SLC35C1, SLC44A1, SLC44A2, SLC44A3, SLC44A4, SLC44A5, SLCO1A2, SLCO1B1, SLCO1B3, SMARCD3, SMG1, SMPD1, SMPD2, SMPD3, SMPD4, SMPDL3A, SMPDL3B, SNCA, SNX17, SOAT1, SOAT2, SORL1, SP1,
SPHK1, SPHK2, SPNS2, SPTLC1, SPTLC2, SPTLC3, SPTSSA, SPTSSB, SQLE, SRD5A1, SRD5A2, SRD5A3, SREBF1, SREBF2, SSTR4, ST3GAL5, ST3GAL6, ST6GALNAC3, ST6GALNAC4, ST6GALNAC5, ST6GALNAC6, ST8SIA1, ST8SIA2, ST8SIA3, ST8SIA4,
ST8SIA5, ST8SIA6, STAR, STARD3, STARD5, STAT5A, STAT5B, STRA6, STS, SULT1A1, SULT1A2, SULT1B1, SULT1E1, SULT2A1, SULT2B1, SULT4A1, SUMF1, SYK, SYNJ1, SYNJ2, TAFAZZIN, TAMM41, TBL1X, TBL1XR1, TBXAS1,
TECR, TECRL, TEX2, TFCP2L1, TGS1, TH, THEM4, THEM5, THNSL2, THRSP, TIAM2, TIPARP, TLCD3B, TLR2, TM7SF2, TMEM86B, TNFRSF1A, TNFRSF21, TNFSF4, TNXB, TPP1, TPRA1, TPTE2, TRERF1, TRIB3,
TSPO, TTPA, TTR, TXNRD1, TYRP1, UCP3, UGCG, UGT1A1, UGT1A3, UGT1A7, UGT1A8, UGT1A9, UGT2B10, UGT2B11, UGT2B15, UGT2B17, UGT2B4, UGT2B7, UGT8, VAC14, VAPA, VAPB, VLDLR, WNT10B, WNT4,
WWOX, XBP1, YWHAH, ZNF202

Gene set: lipid metabolic process
The chemical reactions and pathways involving lipids, compounds soluble in an organic solvent but not, or sparingly, in an aqueous solvent. Includes fatty acids; neutral fats, other fatty-acid esters, and soaps; long-chain (fatty) alcohols and waxes; sphingoids and other long-chain bases; glycolipids, phospholipids and sphingolipids; and carotenes, polyprenols, sterols, terpenes and other isoprenoids. (Gene Ontology, GO_0006629)
Link: http://amigo.geneontology.org/amigo/term/GO:0006629
